Organism: Mus musculus
Source: DIANA-TarBase v9

Targets supported by HITS-CLIP (5):
Gm45928 P2ry10b Ncald Clcf1 Pik3ca

Targets supported by HITS-CLIP, sRNA-Seq (5):
- Cpsf6 (cleavage and polyadenylation specific factor 6)
- Cpne3 (copine III)
- Zfr (zinc finger RNA binding protein)
- Sdc1 (syndecan 1)
- Suz12 (SUZ12 polycomb repressive complex 2 subunit)

microRNA: mmu-miR-376b-3p
